Regulator (lncRNA or gene): SMAD2 (SMAD family member 2)
Species: Homo sapiens
Database: LncTarD

Positively regulated targets (2):
- MACC1-AS1 (MACC1 antisense RNA 1): Nasopharynx carcinoma, transcriptional regulation, cell stemness(+); PMID 32058221
- EZR-AS1 (EZR antisense RNA 1): Colorectal cancer, cell proliferation(-);cell invasion(-);cell migration(-);epithelial to mesenchymal transition(-);apoptosis process(+);TGF-beta signaling pathway(-); PMID 31693738
